# proct

Organism: Caenorhabditis elegans
Source: WormBase anatomy annotations

Male proctodeum, union of intestine and vas deferens, contains copulatory spicules

Genes expressed here (1):
- lin-29 (C2H2-type domain-containing protein;Zinc finger transcription factor lin-29): WBPaper00003403

Identifier: WBbt:0004814
Parent terms: is a proctodeal cell
